GO term: mucin granule
Species: Sus scrofa
Database: Gene Ontology annotations
Description: A secretory granule that contains mucin.
Identifier: GO:0098594
Parent terms: is a secretory granule
Aspect: cellular component
Evidence codes: IBA biological aspect of ancestor; IEA electronic annotation

Genes annotated directly (2):
- SLC17A9 (solute carrier family 17 member 9): is active in, IEA
- VAMP8 (vesicle associated membrane protein 8): is active in, IBA | located in, IEA
